microRNA set: CYP27B1
Species: Homo sapiens
Database: miEAA, miRTarBase mature

microRNAs (20):
hsa-miR-6894-3p, hsa-miR-8059, hsa-miR-31-5p, hsa-miR-18a-3p, hsa-miR-2682-5p, hsa-miR-6758-5p, hsa-miR-548au-3p, hsa-miR-4290, hsa-miR-6856-5p, hsa-miR-1178-5p, hsa-miR-5681a, hsa-miR-449c-5p, hsa-miR-26b-5p, hsa-miR-4311, hsa-miR-1292-5p, hsa-miR-16-5p, hsa-miR-4471, hsa-miR-34b-5p, hsa-miR-6882-3p, hsa-miR-1827
